# Generalized torsion dystonia

Organism: Homo sapiens
Source: Enrichr library Rare Diseases AutoRIF Gene Lists
Set type: genes associated with a disease
Resource: https://amp.pharm.mssm.edu/geneshot/

Genes (28):
- ATF4 (activating transcription factor 4)
- ATP7A (ATPase copper transporting alpha)
- ATP7B (ATPase copper transporting beta)
- CA1 (carbonic anhydrase 1)
- CCS (copper chaperone for superoxide dismutase)
- CIT (citron rho-interacting serine/threonine kinase)
- DBH (dopamine beta-hydroxylase)
- DMD (dystrophin)
- GCH1 (GTP cyclohydrolase 1)
- GPI (glucose-6-phosphate isomerase)
- HTT (huntingtin)
- ITCH (itchy E3 ubiquitin protein ligase)
- LOX (lysyl oxidase)
- NSF (N-ethylmaleimide sensitive factor, vesicle fusing ATPase)
- NUCLEOLIN (nucleolin multifunctional protein)
- PGD (phosphogluconate dehydrogenase)
- PIP (prolactin induced protein)
- PRKN (parkin RBR E3 ubiquitin protein ligase)
- PRKRA (protein activator of interferon induced protein kinase EIF2AK2)
- RHO (rhodopsin)
- SERAC1 (serine active site containing 1)
- SGCE (sarcoglycan epsilon)
- SLC18A2 (solute carrier family 18 member A2)
- SNCA (synuclein alpha)
- THAP1 (THAP domain containing 1)
- TOR1A (torsin family 1 member A)
- TOR1B (torsin family 1 member B)
- TUBB4A (tubulin beta 4A class IVa)
